Transcription factor: RUNX3 (RUNX family transcription factor 3)
Organism: Homo sapiens
Source: UniBind robust binding sites (part 1 of 5)
Method: ChIP-seq peaks with a well-placed motif match, within 1000 bases of a transcription start site; from most of the collection's experiments

Genes with a site, most supported first (12268):
ENSG00000225880, LINC01128, ENSG00000230021, PLEKHN1, ISG15, HES4, AL645608.1, C1orf159, LINC01342, MIR429, AL390719.2, TNFRSF18, TNFRSF4, AL162741.1, MXRA8, CCNL2, MRPL20-AS1, MRPL20, ANKRD65, ENSG00000269737, NADK, GNB1, GNB1-DT, TMEM52, SKI,
ENSG00000269896, PEX10, PANK4, TNFRSF14, ENSG00000238164, PRXL2B, TTC34, GFOD3P, SMIM1, KCNAB2, RPL22, RNF207, ACOT7, AL031848.2, ESPN, AL031848.1, PHF13, THAP3, CAMTA1, ENSG00000237436, RNU1-8P, TNFRSF9, PARK7, Y_RNA, RERE,
LOC124900452, ENSG00000270282, RPL27P3, ENO1, ENO1-AS1, ENSG00000290109, SLC2A5, ENSG00000289914, H6PD, SLC25A33, PIK3CD-AS1, ENSG00000233268, PIK3CD-AS2, CTNNBIP1, LZIC, NMNAT1, AL357140.2, KIF1B, RN7SL731P, PGD, PEX14, UBIAD1, DISP3, FBXO6, AGTRAP,
MTHFR, CLCN6, RNU5E-1, AL021155.5, MIIP, RNU6-777P, RPL23AP89, DHRS3, ENSG00000288927, AC254633.1, CFAP107, PRDM2, AL031293.1, TMEM51, TMEM51-AS1, TMEM51-AS2, ENSG00000215720, CTRC, DNAJC16, AGMAT, DDI2, SPEN, SPEN-AS1, ENSG00000270620, HSPB7,
CPLANE2, FBXO42, SZRD1, CROCCP3, RNU1-2, BX284668.6, ENSG00000290122, ENSG00000288636, SDHB, AL590644.1, RCC2-AS1, RCC2, ALDH4A1, IFFO2, MRTO4, EMC1, SLC66A1, AKR7A2, CAPZB, RNU4-28P, ENSG00000158747, MICOS10, MICOS10-DT, ENSG00000270136, HTR6,
TMCO4, UBXN10, PINK1, MIR6084, HP1BP3, EIF4G3, ECE1-AS1, ECE1, NBPF3, ENSG00000231978, USP48, LINC00339, LINC01635, ENSG00000289694, CDC42, KDM1A, TEX46, ENSG00000289014, HNRNPR, ZNF436, ZNF436-AS1, AL109936.2, ID3, RPL11, ELOA-AS1,
LYPLA2, ENSG00000289835, GALE, HMGCL, CNR2, PNRC2, SRSF10, MYOM3, GRHL3, LINC02800, ENSG00000232298, RCAN3, RCAN3AS, SRRM1, AL445648.1, RUNX3, MIR4425, ENSG00000284657, RSRP1, AL031432.3, ENSG00000259984, TMEM50A, RHCE, MACO1, MAN1C1,
MTFR1L, AL020996.1, AUNIP, AL033528.2, STMN1, MIR3917, PAFAH2, CEP85, SH3BGRL3, UBXN11, CD52, HMGN2, ENSG00000224129, RPS6KA1, MIR1976, ARID1A, AL512408.1, ENSG00000290006, PIGV, NUDC, WDTC1, LOC105376892, FGR, STX12, AL020997.2,
PPP1R8, ENSG00000286433, RPA2, XKR8, AL512288.1, EYA3, PTAFR, ENSG00000270605, AL353622.2, SESN2, MED18, PHACTR4, SNORA73A, SNORA73B, RCC1, TRNAU1AP, SNHG12, SNORA44, SNORA16A, TAF12, ENSG00000229388, AL360012.1, RNU11, GMEB1, EPB41,
ENSG00000277916, SRSF4, AC092265.1, LAPTM5, LINC01778, RN7SL371P, ENSG00000237329, SNRNP40, ZCCHC17, ENSG00000284543, PEF1, ENSG00000235790, AC114488.3, AL354919.2, PTP4A2, LOC128031832, KHDRBS1, TMEM39B, AL445248.1, KPNA6, TXLNA, CCDC28B, EIF3I, TMEM234, LCK,
HDAC1, RBBP4, NHSL3, HPCA, RNF19B, AL513327.3, PHC2, ENSG00000233246, ZSCAN20, GPR199P, ZMYM6, ZMYM1, ENSG00000271741, SFPQ, ZMYM4, NCDN, KIAA0319L, TFAP2E-AS1, PSMB2, CLSPN, AGO1, AGO3, AL139286.2, TRAPPC3, MAP7D1,
THRAP3, MNMIP1, EVA1B, STK40, ZC3H12A, LITATS1, MIR6732, MEAF6, AIRIM, CDCA8, MANEAL, INPP5B, UTP11, ENSG00000238063, AL354702.2, RRAGC, MYCBP, NDUFS5, MACF1, AL442071.1, PPIEL, NT5C1A, LOC130932201, LINC02811, MFSD2A,
CAP1, PPT1, ZMPSTE24, ENSG00000259943, COL9A2, SMAP2, ENSG00000290111, ZFP69B, ZFP69B-DT, ZFP69, ZNF684, NFYC, MIR30E, AC119677.1, CTPS1, SCMH1, SCMH1-DT, AC093151.8, ENSG00000287587, ZMYND12, PPCS, CCDC30, ENSG00000285728, YBX1, P3H1,
C1orf50, ENSG00000283580, ENSG00000288955, ATP6V0CP4, SLC2A1, SLC2A1-DT, ENSG00000277513, EBNA1BP2, CFAP57, MIR6733, RNA5SP46, ELOVL1, ENSG00000288772, HYI, HYI-AS1, ST3GAL3, ENSG00000236200, ARTN, IPO13, ENSG00000288573, ATP6V0B, ENSG00000285649, LOC107984948, SLC6A9, ENSG00000226804,
DMAP1, RNU6-369P, RNU5F-1, KIF2C, RPS8, SNORD46, AL592166.1, SNORD55, SNORD38B, RPS15AP11, PLK3, TOE1, MUTYH, PRDX1, GPBP1L1, TMEM69, PIK3R3, POMGNT1, LRRC41, UQCRH, NSUN4, ENSG00000225779, MOB3C, ATPAF1, EFCAB14,
TAL1, STIL, CMPK1, FOXD2, ENSG00000291246, CDKN2C, ENSG00000290102, TTC39A, OSBPL9, NRDC, RNA5SP48, KTI12, AL445685.1, ENSG00000285839, BTF3L4, ZFYVE9, RN7SL788P, PDCL3P6, AL513218.1, ENSG00000224680, TUT4, SHISAL2A, ZYG11B, ENSG00000230953, SCP2,
ENSG00000230138, YIPF1, DIO1, TMEM59, TCEANC2, MIR4781, PARS2, DHCR24, ENSG00000233203, AC096536.2, USP24, AL353681.1, ENSG00000260971, PLPP3, OMA1, AL035411.3, JUN, LOC101926907, ENSG00000290013, AL136985.2, LINC02777, ENSG00000237352, HSD52, AC093424.1, FGGY,
ENSG00000238242, NFIA, PATJ, ENSG00000271200, USP1, DOCK7, DOCK7-DT, MIR6068, ALG6, PGM1, CACHD1, RAVER2, JAK1, ENSG00000288804, AK4, SLC35D1, IL23R, IL12RB2, SERBP1, ENSG00000238139, GADD45A, DEPDC1, DEPDC1-AS1, SRSF11, AL353771.1,
ANKRD13C, ANKRD13C-DT, CTH, MIR186, LRRIQ3, FPGT, FPGT-TNNI3K, ERICH3, AC135803.1, CRYZ, TYW3, ACADM, ENSG00000230863, ENSG00000181227, RABGGTB, SNORD45C, MSH4, PIGK, ENSG00000289212, ZZZ3, USP33, NSRP1P1, FUBP1, IFI44L, AL138799.2,
LINC01361, TTLL7, PRKACB, SAMD13, RPF1, SPATA1, GNG5, ENSG00000284882, CTBS, SSX2IP, MCOLN2, DNAI3, SYDE2, C1orf52, AC092807.3, ZNHIT6, SH3GLB1, CLCA4-AS1, HS2ST1, SELENOF, LOC100421468, LOC100421465, LINC01140, LMO4, GTF2B,
KYAT3, RBMXL1, GBP3, GBP2, ENSG00000289582, GBP6, LRRC8B, AL596214.1, AC093423.2, LRRC8C, LRRC8C-DT, ENSG00000271949, LRRC8D, ENSG00000272931, RN7SKP272, ZNF326, ENSG00000228175, ENSG00000229201, ZNF644, RN7SL653P, TGFBR3, RPAP2, GLMN, GFI1, EVI5,
DIPK1A, ENSG00000289544, RN7SL692P, LOC124904219, MTF2, RPL36AP11, ENSG00000224093, BCAR3, MIR760, AL049796.1, DNTTIP2, GCLM, ARHGAP29, SLC44A3-AS1, CNN3, ENSG00000235501, ALG14, TLCD4, TLCD4-RWDD3, DPYD, AC104453.1, SNX7, PLPPR5, FRRS1, RNU4-75P,
AGL, SLC71A1, ENSG00000288826, TRMT13, SASS6, RTCA, ENSG00000224616, CDC14A, VCAM1, SLC30A7, ENSG00000230946, S1PR1, ENSG00000225938, RNU6-965P, SLC25A24, ENSG00000280186, EEIG2, HENMT1, AL160171.1, PRPF38B, ENSG00000290126, STXBP3, GPSM2, CLCC1, WDR47,
TAF13, AL356488.2, SCARNA2, CFAP276, SORT1, PSMA5, GNAI3, ENSG00000290117, AL450468.1, CSF1, KCNC4, KCNC4-DT, RBM15, RBM15-AS1, LAMTOR5, LAMTOR5-AS1, KCNA2, KCNA3, CD53, LRIF1, AL360270.3, CEPT1, DRAM2, DENND2D, CHI3L2,
AL356387.1, ENSG00000232240, WDR77, ATP5PB, C1orf162, INKA2, INKA2-AS1, LOC101928718, ENSG00000234388, ST7L, CAPZA1, MOV10, SLC16A1, ENSG00000226419, PHTF1, RSBN1, AL137856.1, PTPN22, DCLRE1B, AP4B1, HIPK1-AS1, HIPK1, OLFML3, ENSG00000225650, BCAS2,
AMPD1, CSDE1, SIKE1, ENSG00000233730, MAB21L3, ATP1A1, RNU6-817P, AL390066.2, MIR548AC, CD58, IGSF3, RNA5SP55, CD101, TTF2, CD101-AS1, MIR942, TENT5C, WDR3, GDAP2, WARS2, WARS2-AS1, AL359915.1, LINC01780, RNU1-75P, PHGDH,
SEC22B, NBPF8, RNVU1-19, AC253572.2, RNVU1-4, RNVU1-15, RNVU1-2A, NBPF20, RNVU1-31, PDZK1, CD160, PEX11B, GNRHR2, LIX1L-AS1, RBM8A, ENSG00000280778, ENSG00000289565, HJV, RNVU1-6, ENSG00000233396, AC239799.2, LOC124904634, RNVU1-8, PRKAB2, ENSG00000180867,
AC242426.2, CHD1L, BCL9, ACP6, RNVU1-7, ENSG00000234283, ENSG00000235988, RNVU1-2, MIR6077, RNVU1-27, H2BC18, H2BC19P, H2AC18, ENSG00000290791, H2AC20, H2BC21, BOLA1, H2AC21, SF3B4, PLEKHO1, ANP32E, RNU2-17P, APH1A, C1orf54, ENSG00000289041,
MRPS21, RPRD2, TARS2, ENSG00000203804, RN7SL473P, MCL1, ENSA, LOC112268239, GOLPH3L, CTSS, ARNT, AL590133.1, MINDY1, PRUNE1, GABPB2, CDC42SE1, TIPE2, LYSMD1, ENSG00000163156, ZNF687, ZNF687-AS1, PI4KB, AL391069.3, AL391069.1, RFX5,
RFX5-AS1, CGN, TUFT1, AL365436.2, TDRKH, TDRKH-AS1, C2CD4D, S100A10, AL450992.1, S100A11, ENSG00000233792, FLG-AS1, LCE3A, ENSG00000289062, LORICRIN, S100A5, S100A4, S100A2, S100A13, S100A1, CHTOP, ENSG00000271853, AL162258.2, SNAPIN, ILF2,
ENSG00000235015, SLC27A3, GATAD2B, LOC101928059, CRTC2, SLC39A1, MIR6737, AL358472.3, JTB, JTB-DT, TPM3, UBAP2L, LTAP1, ATP8B2, IL6R, IL6R-AS1, TDRD10, SHE, ADAR, KCNN3, PMVK, AL451085.1, PBXIP1, PYGO2, ENSG00000271380,
SHC1, CKS1B, MIR4258, ENSG00000289103, EFNA4, EFNA4-EFNA3, SLC50A1, DPM3, TRIM46, KRTCAP2, MUC1, THBS3-AS1, MIR92B, MTX1, GBA1LP, SCAMP3, FDPS, MSTO1, AL353807.2, GON4L, SYT11, RIT1, ARHGEF2, ARHGEF2-AS2, SSR2,
LOC105371729, LAMTOR2, UBQLN4, LMNA, SEMA4A, BGLAP, TSACC, CCT3, MIR9-1HG, MIR9-1, MEF2D, NAXE, GPATCH4, AL365181.3, AL590666.4, CRABP2, METTL25B, ISG20L2, MRPL24, HDGF, SH2D2A, LRRC71, ARHGEF11, ETV3L, ETV3,
ENSG00000229961, ENSG00000286073, ENSG00000286151, FCRL5, FCRL4, VDAC1P9, FCRL2, AL138899.1, CD1C, CD1E, OR10T2, MNDA, IFI16, AIM2, FCRL6, SLAMF8, ENSG00000279430, PEA15, DCAF8, DCAF8-DT, COPA, NCSTN, SLAMF6, SLAMF1, CD48,
LY9, F11R, TSTD1, ENSG00000270149, USF1, ENSG00000289121, ARHGAP30, KLHDC9, PPOX, ENSG00000290115, B4GALT3, NDUFS2, FCER1G, MIR5187, AL592295.4, AL592295.5, FCGR2A, UHMK1, UAP1, ENSG00000259788, HSD17B7, NUF2, RGS5, LOC127814295, LOC124904671,
AL356441.1, MGST3, ALDH9A1, ENSG00000215838, TMCO1, ENSG00000224358, ENSG00000203307, LOC112268276, AL596087.3, DUTP6, TADA1, POU2F1, ENSG00000272205, CD247, AL359962.3, RCSD1, AL031733.2, MPZL1, MPC2, DCAF6, TIPRL, SFT2D2, ATP1B1, BLZF1, NME7,
CCDC181, SELL, FIRRM, METTL18, ENSG00000288139, KIFAP3, ENSG00000231424, FMO4, PRRC2C, METTL13, PIGC, SUCO, Z97198.1, TNFSF4, KLHL20, DARS2, CENPL, ENSG00000270084, ZBTB37, GAS5, RABGAP1L, RABGAP1L-DT, CACYBP, LOC105371622, MRPS14,
COP1, ENSG00000236021, ENSG00000213058, C1orf220, FAM20B, ENSG00000232750, TOR3A, ABL2, AXDND1, TOR1AIP2, TOR1AIP1, AL353708.3, CEP350, AL353708.1, LHX4, ENSG00000230124, STX6, MR1, ENSG00000289589, AL358393.1, CACNA1E, GLUL, RGS16, LINC01686, DHX9,
ENSG00000287808, ENSG00000226570, AL354953.1, NMNAT2, SMG7, SMG7-AS1, ENSG00000289099, RGL1, ARPC5, APOBEC4, COLGALT2, TSEN15, EDEM3, RNU7-13P, NIBAN1, SWT1, TRMT1L, TPR, ODR4, ENSG00000228238, RGS18, AL136987.1, RGS1, LOC107985241, RGS2,
RO60, UCHL5, CDC73, RNU6-983P, CFHR4, ASPM, ZBTB41, ENSG00000290127, DENND1B, C1orf53, NEK7, LOC124904478, PTPRC, ENSG00000236278, AC105941.1, ZNF281, LOC124900414, CAMSAP2, RPL34P6, INAVA, MROH3P, TMEM9, CSRP1, CSRP1-AS1, MIR5191,
NAV1, IPO9, IPO9-AS1, TIMM17A, RNPEP, ENSG00000235811, PTPN7, UBE2T, MGAT4EP, RABIF, MYBPH, LINC01353, ENSG00000288925, BTG2, BTG2-DT, ATP2B4, LAX1, RPL21P19, PPP1R15B, ENSG00000288934, MDM4, ENSG00000240219, NFASC, LOC124904585, DSTYK,
ENSG00000225063, TMCC2, ELK4, RAB29, ENSG00000285417, RHEX, IKBKE, MIR6769B, IKBKE-AS1, AC244034.2, RASSF5, DYRK3, DYRK3-AS1, MAPKAPK2, RPS14P1, IL10, IL19, ENSG00000271680, FCMR, YOD1, C4BPB, CD55, CR2, CR1, ENSG00000203709,
CD34, PLXNA2, LAMB3, HSD11B1, TRAF3IP3, C1orf74, UTP25, SYT14, LOC124904503, RNU5A-8P, AL034351.3, RCOR3, TRAF5, LINC00467, ENSG00000287033, SLC30A1, ENSG00000288738, NEK2-DT, LPGAT1, LPGAT1-AS1, LOC124900448, DTL, INTS7, LINC02608, PPP2R5A,
PACC1, AC092803.1, AC092803.4, ATF3, FLVCR1, FLVCR1-DT, ENSG00000282718, VASH2, RPS6KC1, SMYD2, CENPF, KCTD3, ENSG00000223375, TGFB2, LYPLAL1, LYPLAL1-DT, EPRS1, IARS2, ENSG00000270708, RAB3GAP2, RPL7AP81, ENSG00000289142, HLX, HLX-AS1, RNU6-403P,
ENSG00000238042, AL513314.1, MIA3, BROX, AIDA, ENSG00000289880, TLR5, LOC124904522, TP53BP2, ENSG00000288999, DEGS1, LBR, ENSG00000289962, SRP9, TMEM63A, ACBD3, PARP1, ENSG00000223282, STUM, ITPKB-IT1, ITPKB, LOC124904530, PSEN2, ENSG00000288674, COQ8A,
ZNF678, SNAP47, WNT9A, C1orf35, GUK1, IBA57, TRIM11, AL139288.1, H2AC25, H2BC26, H2BC27P, ENSG00000215811, RNA5SP18, AL160004.1, NUP133, ENSG00000223635, ABCB10, TAF5L, URB2, GALNT2, C1orf198, ENSG00000223393, GNPAT, FSAF1, EGLN1,
ENSG00000229228, DISC1, DISC1-IT1, RNU6-1211P, NTPCR, MAP3K21, KCNK1, ENSG00000236244, COA6, COA6-AS1, LOC124900421, ENSG00000289057, AL160408.2, ENSG00000228044, AL160408.4, AL160408.3, LINC01132, ENSG00000289377, LNCATV, ENSG00000258082, LINC01348, AL732292.2, TOMM20, RBM34, ENSG00000289114,
ARID4B, GGPS1, TBCE, B3GALNT2, GNG4, LYST, ENSG00000235371, AL122018.2, ERO1B, EDARADD, LGALS8, LGALS8-AS1, HEATR1, MTR, LOC105373220, RNU6-725P, GREM2, AL359764.2, FH, KMO, OPN3, CHML, AL133390.1, EXO1, ENSG00000288723,
ENSG00000272865, CEP170, SDCCAG8, AKT3-IT1, AKT3, ZBTB18, ENSG00000289055, BX323046.2, HNRNPU, BX323046.1, AC118555.1, ENSG00000230813, TFB2M, CNST, AL591848.3, AL591848.4, ENSG00000227953, ENSG00000235386, ZNF695, ZNF670-ZNF695, ZNF670, ZNF669, ENSG00000286747, RNA5SP82, ZNF496,
ZNF496-DT, ENSG00000289728, AC104335.1, NLRP3, ENSG00000226191, ENSG00000289367, OR2T4, OR2T7, LYPD8, ZNF692, ZNF692-DT, PGBD2, ZMYND11, WDR37, IDI1, ADARB2, PFKP, ENSG00000289994, ENSG00000229672, AL513303.1, LINC00705, MANCR, ENSG00000291045, NET1, ASB13,
TASOR2, GDI2, AL596094.1, ENSG00000240180, IL2RA, ENSG00000201581, PFKFB3, PFKFB3-AS1, LINC02649, ENSG00000212743, LOC105376387, SFMBT2, ENSG00000278982, KIN, ATP5F1C, ENSG00000236420, ENSG00000272436, AL136369.2, CELF2-AS2, ENSG00000230322, USP6NL, USP6NL-AS1, LOC105376412, PROSER2, UPF2,
DHTKD1, CDC123, NUDT5, MCM10, PRPF18, FAM107B, RPSAP7, CDNF, HSPA14, MSANTD7, SUV39H2, ENSG00000272853, DCLRE1C, MEIG1, NMT2, MINDY3, ENSG00000275001, RSU1, LOC105376435, TRDMT1, VIM, STAM, STAM-DT, NSUN6, ARL5B,
MIR1915, MIR1915HG, SKIDA1, MLLT10, AL358780.1, ENSG00000289528, ENSG00000279631, COMMD3, COMMD3-BMI1, SPAG6, LOC124902392, AL513128.3, ENSG00000279819, PIP4K2A, OTUD1, AL512603.2, KIAA1217, ARHGAP21, THNSL1, ENKUR, ENSG00000284951, APBB1IP, PDSS1, SELENOOLP, ENSG00000279212,
ABI1, ANKRD26, ACBD5, AL160291.1, LRRC37A6P, MPP7, ENSG00000282996, WAC, ENSG00000254635, SVIL-AS1, LOC105376473, SVIL, MAP3K8, ENSG00000289874, LOC105376478, ENSG00000289898, LOC105376479, AL359546.1, ZEB1, ZEB1-AS1, LOC124906892, ENSG00000289412, ARHGAP12, EPC1, ENSG00000233825,
EPC1-AS1, ITGB1, ITGB1-DT, NRP1, CUL2, CREM, RNU7-77P, ENSG00000288893, PCAT5, ZNF25, ZNF25-DT, ZNF33A, EIF3LP3, ZNF37A, ENSG00000283930, ZNF37BP, ZNF33B, LOC105378268, CSGALNACT2, CSGALNACT2-DT, SNORD3J, ENSG00000230555, ZNF485, CAP1P2, ZNF32,
ENSG00000237590, AL137026.1, ENSG00000277288, AL353801.3, RASSF4, TMEM72-AS1, ZNF22-AS1, ZNF22, NCOA4, ENSG00000289636, ENSG00000289299, MAPK8, ENSG00000248682, ARHGAP22, AC068898.1, WDFY4, VSTM4, TMEM273, AC069547.2, SGMS1, ENSG00000226200, ENSG00000289270, CSTF2T, LOC105378305, ENSG00000227121,
ENSG00000236993, ZWINT, LOC124902546, LOC124900300, UBE2D1, TFAM, LOC102724768, CCDC6, ANK3, AL592430.2, ENSG00000289834, ARID5B, EGR2, JMJD1C, JMJD1C-AS1, REEP3, MRPL35P2, LRRTM3, ENSG00000289325, CTNNA3, SIRT1, HERC4, HNRNPH3, PBLD, RUFY2,
SLC25A16, ENSG00000213025, CCAR1, DDX50, DDX21, KIFBP, SRGN, VPS26A, HK1, TACR2, NEUROG3, LOC101929021, MTATP6P23, FAM241B, COL13A1, LOC124902444, SAR1A, ENSG00000229097, PPA1, LRRC20, PALD1, PRF1, SLC29A3, ENSG00000279406, MIR7152,
RNU7-38P, PSAP, ENSG00000230526, ENSG00000289592, ASCC1, DDIT4, DDIT4-AS1, ENSG00000231471, ENSG00000280166, NUDT13, SNORA11F, ENSG00000288559, PPP3CB, PPP3CB-AS1, USP54, AC073389.1, SYNPO2L, BMS1P4-AGAP5, GLUD1P3, BMS1P4, ENSG00000290737, POFUT4, ENSG00000279689, CHCHD1, ENSG00000288823,
ZSWIM8, PLAU, C10orf55, VCL, AC018511.5, DUSP13B, SAMD8, KCNMA1-AS1, ENSG00000225652, RN7SL284P, PPIF, ZCCHC24, AL133481.3, TMEM254, ENSG00000230091, TSPAN14, ENSG00000226659, LINC02650, AC069540.2, CCSER2, ENSG00000278333, AL844892.2, WAPL, WAPL-DT, BMPR1A,
AC067750.1, RNU1-19P, GLUD1, SHLD2, AL157893.2, NUTM2A-AS1, LINC00863, CFL1P1, PTEN, RNLS, ENSG00000289952, STAMBPL1, FAS, ACTA2, ENSG00000275693, CH25H, IFIT2, LOC124902477, IFIT3, IFIT1, LIPA, IFIT5, PANK1, PANK1-AS1, ENSG00000232229,
ENSG00000280560, RPP30, HECTD2, TNKS2, TNKS2-DT, FGFBP3, FGFBP3-AS1, BTAF1, CPEB3, MARCHF5, IDE, KIF11, HHEX, MYOF, FRA10AC1, NOC3L, HELLS, PDLIM1, SORBS1, ALDH18A1, TCTN3, ENTPD1, AL365273.1, CC2D2B, ENTPD1-AS1,
BLNK, DNTT, TLL2, LCOR, FRAT2, ENSG00000225850, C10orf62, MORN4, AVPI1, ZFYVE27, GOLGA7B, GOLGA7B-DT, GOT1-DT, ENTPD7, AL133353.1, COX15, CUTC, ENSG00000285932, ERLIN1, CHUK, ENSG00000227492, CWF19L1, BLOC1S2, SCD, ENSG00000231188,
HIF1AN, LZTS2, KAZALD1-DT, KAZALD1, BTRC, FBXW4, AC010789.2, FGF8, OGA, KCNIP2, ARMH3, ENSG00000229629, NOLC1, GBF1, NFKB2, CUEDC2, MIR146B, SLC68A1, ACTR1A, TRIM8, ENSG00000272933, ENSG00000166272, RNU6-1231P, BORCS7, ENSG00000270316,
AL358790.1, RPS15AP29, NT5C2, PCGF6, TAF5, PDCD11, ATP5MK, ENSG00000273485, NEURL1, STN1, SFR1, MIR609, GSTO2, MIR4482, ITPRIP, CFAP58, CFAP58-DT, AL731574.1, LINC01435, ADD3, ADD3-AS1, SMNDC1, LOC105378482, SMC3, AL136368.1,
SHOC2, BBIP1, ADRA2A, GPAM, ENSG00000288938, ACSL5, ENSG00000233547, CASP7, ENSG00000288933, ADRB1, CCDC186, MIR2110, AFAP1L2, ABLIM1, FHIP2A, TRUB1, ATRNL1, HSPA12A, ENO4, SHTN1, AC023283.1, PDZD8, CACUL1, SFXN4, PRDX3,
RN7SL749P, RGS10, TIAL1, BAG3, INPP5F, MCMBP, LINC02930, ATE1, ENSG00000226864, NSMCE4A, PLEKHA1, MIR3941, IKZF5, ACADSB, BUB3, ENSG00000227586, ENSG00000270902, ENSG00000288757, FAM53B, ABRAXAS2, AL731577.2, ENSG00000289280, CTBP2, BCCIP, UROS,
FANK1, C10orf90, PTPRE, LINC01163, LINC02667, C10orf143, PPP2R2D, BNIP3, LRRC27, STK32C, PWWP2B, INPP5A, TUBGCP2, ZNF511, ZNF511-PRAP1, CALY, MTG1, CYP2E1, BET1L, RIC8A, MIR6743, SIRT3, PSMD13, ENSG00000289568, IFITM2,
ENSG00000288681, IFITM1, ENSG00000251661, PTDSS2, RNH1, HRAS, LRRC56, DEAF1, TMEM80, AP006621.4, TALDO1, CEND1, SLC25A22, PANO1, RPLP2, POLR2L, TSPAN4, CHID1, AP2A2, TOLLIP, TOLLIP-DT, KRTAP5-AS1, IFITM10, TNNI2, LSP1,
ENSG00000229671, CD81, CD81-AS1, TSSC4, KCNQ1OT1, SLC67A1, AC131971.1, NAP1L4, CARS1, AC108448.3, ZNF195, RHOG, STIM1, STIM1-AS1, AC090587.2, MIR4687, ENSG00000224555, ENSG00000290651, TRIM34, TRIM5, TRIM22, AC022762.2, C11orf42, CAVIN3, SMPD1,
LOC644169, RRP8, ILK, AC091564.2, TAF10, TPP1, AC091564.6, ENSG00000291143, GVINP2, ZNF215, AC087280.2, SYT9-AS1, PPFIBP2, LMO1, STK33, AC091053.1, TMEM9B, ENSG00000254860, NRIP3, NRIP3-DT, TMEM41B, IPO7, ZNF143, ZNF143-AS1, WEE1,
LOC124902827, ENSG00000289518, SWAP70, RN7SKP50, LINC02709, SBF2, LOC101928008, ENSG00000254554, ADM, AMPD3, IRAG1, CTR9, ZBED5, ZBED5-AS1, LOC124902629, ENSG00000289919, USP47, H3P33, MICAL2, MIR6124, FAR1, ENSG00000254791, RRAS2, COPB1, PSMA1,
ENSG00000256206, CALCB, SNORD14A, RPS13, PIK3C2A, NUCB2, NCR3LG1, AC124798.2, TPH1, SAAL1, ENSG00000255254, SAA2, SAA1, HPS5, GTF2H1, LDHA, TSG101, ENSG00000289499, UEVLD, PTPN5, ZDHHC13, E2F8, NAV2, ENSG00000270607, PRMT3,
ENSG00000171714, GAS2, SVIP, AC006299.1, ANO3, LGR4, LIN7C, BDNF-AS, ENSG00000255094, KIF18A, METTL15, ARL14EP, ARL14EP-DT, ELP4, IMMP1L, PAX6, ENSG00000281880, ENSG00000285283, ENSG00000227160, PRRG4, QSER1, TCP11L1, CSTF3, CSTF3-DT, HIPK3,
ENSG00000254537, KIAA1549L, CD59, ENSG00000284969, FBXO3, LMO2, CAPRIN1, LOC101929918, NAT10, CAT, EHF, PDHX, APIP, ENSG00000289526, SLC1A2-AS1, ENSG00000215380, TRIM44, AC090692.1, AL136146.2, PRR5L, IFTAP, RAG2, API5, TTC17, AC087276.2,
MIR129-2, AC068205.2, CD82, RPL34P22, TSPAN18-AS1, PRDM11, LINC02716, PHF21A, ENSG00000254871, DGKZ, AMBRA1, ATG13, HARBI1, CKAP5, LRP4-AS1, AC090589.2, ARFGAP2, DDB2, NR1H3, ACP2, MADD, MADD-AS1, MIR4487, PSMC3, AC090559.2,
CELF1, MTCH2, FNBP4, NUP160, OR4C16, SSRP1, CLP1, ZDHHC5, MED19, TMX2, TMX2-CTNND1, SELENOH, ENSG00000254732, AP003557.2, ENSG00000255299, LPXN, ZFP91, ENSG00000255073, CNTF, GLYATL2, FAM111B, FAM111A, DTX4, MPEG1, AP002358.1,
OR5BR1P, OR5A2, LINC02739, ENSG00000255139, OSBP, PATL1, STX3, AP000640.1, MRPL16, MS4A6A, MS4A4A, MS4A7, MS4A14, MS4A5, MS4A1, MS4A15, PRPF19, ENSG00000257052, TMEM109, TMEM109-DT, ENSG00000256196, SLC15A3, CD6, LINC02954, VPS37C,
CYB561A3, TMEM216, LRRC10B, MIR4488, FADS1, MIR1908, FADS2, FTH1, ENSG00000279491, INCENP, AP002793.1, AP001363.2, MIR6747, TUT1, ENSG00000255508, ROM1, EML3, INTS5, SNORA57, CSKMT, ENSG00000255432, C11orf98, LBHD1, UQCC3, UBXN1,
HNRNPUL2, HNRNPUL2-BSCL2, TTC9C, ZBTB3, TMEM179B, AP001160.3, NXF1, STX5, STX5-DT, WDR74, RNU2-2, SLC3A2, SNHG1, SNORD25, SNORD26, CHRM1-AS1, LGALS12, PLAAT4, PLAAT2, ATL3, RTN3, SPINDOC, MARK2, RCOR2, COX8A,
ENSG00000256100, STIP1, ENSG00000288852, ENSG00000289486, FERMT3, DNAJC4, PPP1R14B, PPP1R14B-AS1, ESRRA, CCDC88B, LOC102723878, RASGRP2, MEN1, EHD1, RPS16P6, ATG2A, BATF2, ARL2, ARL2-SNX15, SNX15, ENSG00000270775, SAC3D1, CDCA5, ZFPL1, ZNHIT2,
AP003068.3, ENSG00000278952, SYVN1, CAPN1, CAPN1-AS1, SLC22A20P, SLC25A45, FRMD8, NEAT1, ENSG00000277599, ENSG00000278050, ENSG00000278144, MIR612, ENSG00000275948, FAUP4, ENSG00000289883, ENSG00000279243, AP000769.6, ENSG00000290061, MALAT1, AP000769.2, MASCRNA, TALAM1, ENSG00000290026, EHBP1L1,
ENSG00000289339, MAP3K11, SIPA1, RELA, RELA-DT, AP5B1, MUS81, CFL1, CTSW, DRAP1, C11orf68, SF3B2, AP006287.2, PACS1, KLC2, LOC124902694, RAB1B, ENSG00000254762, CNIH2, AP001107.2, ENSG00000245156, AP001107.3, ENSG00000289560, CD248, RIN1,
B4GAT1, B4GAT1-DT, AP001107.5, NPAS4, MRPL11, DPP3, ENSG00000255517, RBM14, RBM14-RBM4, RBM4B, TOP6BL, SPTBN2, LRFN4, PC, MIR6860, ANKRD13D, AP001885.2, POLD4, AP003419.2, CLCF1, ENSG00000256514, AP003419.3, PPP1CA, TBC1D10C, ENSG00000255949,
PTPRCAP, AIP, GSTP1, TBX10, ACY3, UNC93B1, NDUFS8, GLTC1, TCIRG1, ENSG00000289908, CHKA, ENSG00000255236, PPP6R3, ENSG00000250508, IGHMBP2, MRPL21, AP003071.3, SMIM38, ENSG00000260877, ENSG00000255606, AP000439.3, FADD, ENSG00000255539, CTTN, ENSG00000246889,
SHANK2, KRTAP5-9, ENSG00000248903, ENSG00000214534, RNF121, XNDC1N, XNDC1N-ZNF705EP-ALG1L9P, IL18BP, NUMA1, LRRC51, LRTOMT, ANAPC15, INPPL1, ENSG00000238048, PDE2A, ENSG00000256007, ARAP1, STARD10, ATG16L2, ENSG00000285693, FCHSD2, ENSG00000256347, P2RY6, ARHGEF17-AS1, FAM168A,
MRPL48, UCP2, AP003717.4, ENSG00000256189, LOC100421622, PGM2L1, AP001372.1, POLD3, RPL36AP38, RNF169, SPCS2, XRRA1, NEU3, ENSG00000255136, TPBGL, DGAT2, DGAT2-DT, AP003031.1, UVRAG, ENSG00000255507, LINC02761, THAP12, GVQW3, EMSY, EMSY-DT,
AP001189.5, AP001189.4, TSKU, TSKU-AS1, B3GNT6, CLNS1A, NDUFC2, NDUFC2-KCTD14, ALG8, KCTD21-AS1, USP35, KCTD21, ENSG00000288538, AP003086.1, LINC02728, NARS2, PRCP, DDIAS, RAB30, RAB30-DT, PCF11, ANKRD42, ANKRD42-DT, CCDC90B, ENSG00000255234,
ENSG00000255311, DLG2, TMEM126A, CREBZF, PICALM, EED, ENSG00000288809, LOC100289518, HIKESHI, ME3, ENSG00000279733, RAB38, MIR3166, CTSC, LOC101929174, NOX4, H3P34, CHORDC1, ENSG00000280367, SLC36A4, ENSG00000279684, SMCO4, ENSG00000278953, CEP295, SNORA18,
SNORD5, MIR1304, TAF1D, BKGD, ENSG00000284057, PANX1, ENSG00000250519, AP000786.1, MRE11, ANKRD49, C11orf97, ENSG00000280167, SRSF8, ENDOD1, ENSG00000245552, SESN3, LOC107984377, FAM76B, CEP57, MIR1260B, CCDC82, JRKL, ARHGAP42, ARHGAP42-AS1, RPS6P17,
RNU6-952P, BIRC3, BIRC2, ENSG00000288833, TMEM123, TMEM123-DT, ENSG00000256035, ENSG00000255469, DCUN1D5, DYNC2H1, AASDHPPT, KBTBD3, CWF19L2, ALKBH8, SLC35F2, RAB39A, CUL5, AP003307.1, ACAT1, AP002433.1, NPAT, ATM, C11orf65, POGLUT3, EXPH5,
ENSG00000270423, ENSG00000289465, RDX, ENSG00000290078, ARHGAP20, LINC02550, MIR4491, POU2AF1, LOC100132078, AP002008.1, ENSG00000235286, PPP2R1B, ENSG00000254450, DIXDC1, DLAT, PIH1D2, NKAPD1, ENSG00000254638, PTS, TTC12, TTC12-DT, RNU6-1107P, USP28, AP002755.1, RBM7,
C11orf71, ENSG00000255663, REXO2, LOC124902826, BUD13, BUD13-DT, ZPR1, SIK3, AP000936.1, PAFAH1B2, ENSG00000254678, SIDT2, AP000757.2, FXYD2, TMPRSS13, IL10RA, SCN2B, JAML, MPZL3, CD3E, ATP5MG, AP001267.1, ENSG00000285827, TTC36-AS1, TMEM25,
IFT46, ARCN1, ENSG00000254621, AP004609.1, BCL9L, RPS25, TRAPPC4, ENSG00000283704, SLC37A4, HMBS, H2AX, DPAGT1, ENSG00000289124, NLRX1, DRC12, CBL, RNF26, NECTIN1-AS1, NECTIN1, LOC124902771, LOC105369527, OAF, TLCD5, ARHGEF12, GRIK4,
TBCEL, TRPC6P5, RPS4XP12, SC5D, SORL1, LOC124902828, HSPA8, AP000926.2, LOC124900305, LINC02727, GRAMD1B, MIR4493, ZNF202, ENSG00000290080, OR6X1, OR10S1, AP001804.1, FYRD1, NRGN, ESAM, ESAM-AS1, ENSG00000254509, AP000866.6, MSANTD2, MSANTD2-AS1,
CCDC15, CCDC15-DT, TMEM218, ENSG00000289631, CHEK1, ENSG00000288907, HYLS1, DDX25, PUS3, AP000821.1, TIRAP, ST3GAL4, ENSG00000289398, ENSG00000289093, ETS1, MIR6090, ETS1-AS1, SENCR, KCNJ1, ARHGAP32, NFRKB, PRDM10, PRDM10-DT, APLP2, ZBTB44-DT,
ZBTB44, AP002856.3, ACAD8, THYN1, SLC6A12, KDM5A, CCDC77, LOC105369595, NINJ2-AS1, NINJ2, WNK1, RAD52, ERC1, AC004803.1, WNT5B, ENSG00000289832, ADIPOR2, DCP1B, AC005342.1, ENSG00000256837, AC005293.1, ENSG00000246627, ITFG2, ITFG2-AS1, ENSG00000258325,
FOXM1, RHNO1, LOC124902860, AC125807.2, AC005865.2, ENSG00000291189, ENSG00000242444, CCND2, ENSG00000285901, CCND2-AS1, TIGAR, AKAP3, NDUFA9, ENSG00000255639, CD9, PLEKHG6, CD27, TAPBPL, CD27-AS1, VAMP1, ENSG00000255966, GAPDH, NOP2, ENSG00000247853, CHD4,
ENSG00000285238, LPAR5, ACRBP, ZNF384, ENSG00000289303, LAG3, RN7SL380P, USP5, ENSG00000111671, RPL13P5, ATN1, C12orf57, RNU7-1, U47924.2, PTPN6, EMG1, PHB2, ENSG00000290146, C1R, C1RL, C1RL-AS1, CLSTN3, AC018653.3, CLEC4C, SLC2A3
